Organism: Homo sapiens
Source: Enrichr library DSigDB
Set type: genes related to a drug: targets, kinase assay hits, perturbation signatures and literature links
Resource: http://tanlab.ucdenver.edu/DSigDB/DSigDBv1.0/

Genes (19):
HRH3, CYP3A4, TDP1, HRH2, CDKN1B, SLC22A3, CDK2, IL5, CYP1A2, CYP2C19, CDKN1A, HRH4, CCND1, CYP2C9, ADRB2, IFNG, CCL2, IL16, CYP2D6

Set: clobenpropit CTD 00003065
